# PD229072

Organism: Homo sapiens
Source: Probes & Drugs

Targets (4):
- POLB (DNA polymerase beta): biochemical pActivity 4.05
- RORC (RAR related orphan receptor C): biochemical pActivity 5.03
- FTL (ferritin light chain): biochemical pActivity 4.45
- AMPC: biochemical pActivity 6.2
